Organism: Rattus norvegicus
Source: Gene Ontology annotations
Aspect: biological process
Evidence codes: IMP mutant phenotype

Genes annotated directly (1):
- Mecp2 (methyl CpG binding protein 2): involved in, IMP PMID:27313794

GO term: negative regulation of respiratory gaseous exchange
Any process that stops, prevents or reduces the frequency, rate or extent of respiratory gaseous exchange.
Identifier: GO:1903941
Synonyms: down regulation of respiratory gaseous exchange; down-regulation of respiratory gaseous exchange; downregulation of respiratory gaseous exchange
Parent terms: is a regulation of respiratory gaseous exchange; is a negative regulation of multicellular organismal process
Regulates: negatively regulates respiratory gaseous exchange by respiratory system
